Organism: Homo sapiens
Source: MSigDB 2026.2.Hs, GO biological process

Members (5):
PCYT1B, PCYT1A, CHKA, CHKB, CHPT1

Set: GOBP_CDP_CHOLINE_PATHWAY
CDP-choline pathway
Exact source: GO:0006657
